Disease: riboflavin deficiency
Species: Homo sapiens
Database: Rat Genome Database disease ontology annotations
Description: A nutritional deficiency disease that is characterized by stomatitis, cheilosis, glossitis, conjunctivitis, and anemia, develops_from vitamin B2 (riboflavin) deficiency, has symptom red chapped lips, painful swollen tongue, sore throat, blurred vision, and fatigue, and has material basis in inadequate intake, endocrine disorder, liver disorder, alcoholism, and dialysis.
Identifier: DOID:8454
Synonyms: ariboflavinosis; RBFVD; riboflavin deficiencies; riboflavin transporter deficiency type 1; RTD1; SLC52A1-RELATED CONDITION
Parent terms: is a nutritional deficiency disease; is a Vitamin B Deficiency
Evidence codes: EXP inferred from experiment; IAGP association of genotype and phenotype

Genes annotated directly (1):
- SLC52A1 (solute carrier family 52 member 1): EXP from CTD; IAGP from ClinVar; IAGP from OMIM; 5 more
